Organism: Rattus norvegicus
Source: Alliance of Genome Resources disease annotations
Evidence codes: IEA electronic annotation

Associated genes (16):
- Bmp4 (bone morphogenetic protein 4): implicated via orthology, IEA based on BMP4 (Hsa)
- Cdh1 (cadherin 1): implicated via orthology, IEA based on CDH1 (Hsa)
- Fgf1 (fibroblast growth factor 1): implicated via orthology, IEA based on FGF1 (Hsa)
- Fgfr1 (Fibroblast growth factor receptor 1): implicated via orthology, IEA based on FGFR1 (Hsa)
- Gdf6 (growth differentiation factor 6): implicated via orthology, IEA based on GDF6 (Hsa)
- Irf6 (interferon regulatory factor 6): implicated via orthology, IEA based on IRF6 (Hsa), Irf6 (Mmu)
- Kif7 (kinesin family member 7): implicated via orthology, IEA based on KIF7 (Hsa)
- Msx1 (msh homeobox 1): implicated via orthology, IEA based on MSX1 (Hsa)
- Mthfd1 (methylenetetrahydrofolate dehydrogenase, cyclohydrolase and formyltetrahydrofolate synthetase 1): implicated via orthology, IEA based on MTHFD1 (Hsa)
- Mthfr (methylenetetrahydrofolate reductase): implicated via orthology, IEA based on MTHFR (Hsa)
- Nectin1 (nectin cell adhesion molecule 1): implicated via orthology, IEA based on NECTIN1 (Hsa)
- Nog (noggin): implicated via orthology, IEA based on NOG (Hsa)
- Pomt1 (protein-O-mannosyltransferase 1): implicated via orthology, IEA based on POMT1 (Hsa)
- Sdc2 (syndecan 2): implicated via orthology, IEA based on SDC2 (Hsa)
- Slc19a1 (solute carrier family 19 member 1): implicated via orthology, IEA based on SLC19A1 (Hsa)
- Tox3 (TOX high mobility group box family member 3): implicated via orthology, IEA based on TOX3 (Hsa)

Further genes annotated to more specific terms (10):
- Ctnnd1 (catenin delta 1)
- Grhl3 (grainyhead-like transcription factor 3)
- Meis2 (Meis homeobox 2)
- Chuk (component of inhibitor of nuclear factor kappa B kinase complex)
- Yap1 (Yes1 associated transcriptional regulator)
- Arhgap29 (Rho GTPase activating protein 29)
- B3glct (beta 3-glucosyltransferase)
- Tp63 (tumor protein p63)
- Flnb (filamin B)
- Ripk4 (receptor-interacting serine-threonine kinase 4)

Disease: cleft lip
An orofacial cleft that is characterized by a congenital defect in the upper lip where the maxillary prominence fails to merge with the merged medial nasal prominences.
Identifier: DOID:9296
Synonyms: cheiloschisis; Cleft Lips; Cleft lip with or without cleft palate; complete unilateral cleft lip; Harelip; hare lip
Parent terms: is a orofacial cleft; is a Mouth Abnormalities; is a lip disease
Child terms with annotated genes: popliteal pterygium syndrome (3); Van der Woude syndrome (2); Rapp-Hodgkin syndrome (1); EEC syndrome (2); Peters plus syndrome (1); orofacial cleft 11 (1); ankyloblepharon-ectodermal defects-cleft lip/palate syndrome (1); uveal coloboma-cleft lip and palate-intellectual disability (1); cleft palate, cardiac defects, and intellectual disability (1); Larsen syndrome (1); BILATERAL CLEFT LIP (2)
